Organism: Sus scrofa
Source: Gene Ontology annotations
Aspect: biological process
Evidence codes: IBA biological aspect of ancestor; IEA electronic annotation; ISS sequence or structural similarity

Genes annotated directly (2):
- FER (FER tyrosine kinase): involved in, IEA
- KIT (KIT proto-oncogene, receptor tyrosine kinase): involved in, IEA; IBA; ISS

GO term: Kit signaling pathway
The series of molecular signals initiated by the binding of stem cell factor to the tyrosine kinase receptor KIT on the surface of a target cell, and ending with regulation of a downstream cellular process, e.g. transcription. Stem cell factor (KIT ligand) binding to the receptor Kit mediates receptor dimerization, activation of its intrinsic tyrosine kinase activity and autophosphorylation. The activated receptor then phosphorylates various substrates, thereby activating distinct signaling cascades within the cell that trigger a change in state or activity of the cell.
Identifier: GO:0038109
Synonyms: Kit signalling pathway; SCF signaling pathway; stem cell factor receptor signaling pathway; stem cell factor signaling pathway
Parent terms: is a cell surface receptor protein tyrosine kinase signaling pathway; is a cytokine-mediated signaling pathway; part of cellular response to stem cell factor stimulus
